DNAJC12 (Homo sapiens): relations recorded in curated interaction databases

DNAJC12 interacts with ANTXR1 (IntAct/BioGRID) [PMID 26186194, 28514442, 33961781]; APP (BioGRID) [PMID 21832049]; ARL4C (IntAct/BioGRID) [PMID 28514442, 33961781]; BAG5 (BioGRID) [PMID 33957083]; BRICD5 (BioGRID) [PMID 33961781]; CAPRIN1 (BioGRID) [PMID 33957083]; CCNC (BioGRID) [PMID 33961781]; CCNF (BioGRID) [PMID 36114006]; CDK19 (BioGRID) [PMID 33961781]; CDK8 (BioGRID) [PMID 33961781]; CYB5R3 (BioGRID) [PMID 33961781]; DNAJC7 (BioGRID) [PMID 33957083]; DYNC1I2 (BioGRID) [PMID 28718761]; EEF1A2 (BioGRID) [PMID 33961781]; EEF1D (IntAct) [PMID 20195357]; EMILIN1 (IntAct/BioGRID) [PMID 28514442, 33961781]; ERI2 (IntAct/BioGRID) [PMID 26186194, 28514442, 33961781]; FKBP5 (BioGRID) [PMID 33957083]; GTPBP2 (BioGRID) [PMID 33961781]; HLA-C (BioGRID) [PMID 33957083]; HNRNPA1 (BioGRID) [PMID 33957083]; HSPA1A (BioGRID) [PMID 33957083]; HSPA1B (BioGRID) [PMID 33957083]; HSPA1L (BioGRID) [PMID 22939629, 33957083]; HSPA2 (BioGRID) [PMID 33957083].
DNAJC12 interacts with HSPA4 (BioGRID) [PMID 33957083]; HSPA7 (BioGRID) [PMID 33957083]; ITLN1 (IntAct/BioGRID) [PMID 26186194, 28514442, 33961781]; LDHC (BioGRID) [PMID 33961781]; LIPH (IntAct/BioGRID) [PMID 26186194, 28514442, 33961781]; LY86 (BioGRID) [PMID 33961781]; MLLT11 (BioGRID) [PMID 33957083]; MYH1 (BioGRID) [PMID 33961781]; MYH8 (BioGRID) [PMID 33961781]; NUDT19 (BioGRID) [PMID 33957083]; PCDH7 (BioGRID) [PMID 33957083]; PGRMC1 (BioGRID) [PMID 33957083]; PLPPR2 (IntAct/BioGRID) [PMID 26186194, 28514442, 33961781]; PPP2R5D (BioGRID) [PMID 33957083]; PRMT6 (IntAct/BioGRID) [PMID 26186194, 28514442, 33961781]; RBBP4 (BioGRID) [PMID 33957083]; RCN2 (BioGRID) [PMID 33957083]; RPRD1B (BioGRID) [PMID 33961781]; RRAD (BioGRID) [PMID 33961781]; SIRT1 (BioGRID) [PMID 33957083]; SLC25A3 (BioGRID) [PMID 33961781]; SLC2A4 (IntAct/BioGRID) [PMID 26186194, 28514442, 33961781]; SSR4 (BioGRID) [PMID 33957083]; STUB1 (BioGRID) [PMID 33957083]; SUCLG2 (IntAct/BioGRID) [PMID 26186194, 28514442, 33961781].
DNAJC12 interacts with SUGT1 (BioGRID) [PMID 33957083]; TH (IntAct/BioGRID) [PMID 28514442, 33961781]; TOMM20L (IntAct/BioGRID) [PMID 26186194, 28514442, 33961781]; TPH1 (IntAct/BioGRID) [PMID 28514442, 33961781]; TPH2 (IntAct/BioGRID) [PMID 28514442, 33961781]; TTC27 (BioGRID) [PMID 33961781]; TUBB4A (BioGRID) [PMID 33957083]; TUBB6 (BioGRID) [PMID 33957083].